Organism: Homo sapiens
Source: Harmonizome dataset GeneRIF Biological Term Annotations
Set type: biological term
Association: gene-biological term associations from literature-supported statements describing functions of genes
Measurement: association by literature curation

Genes (10):
- HTR1A (5-hydroxytryptamine receptor 1A)
- CREB1 (cAMP responsive element binding protein 1)
- CYP2D6 (cytochrome P450 family 2 subfamily D member 6 (gene/pseudogene))
- BDNF (brain derived neurotrophic factor)
- SLC6A4 (solute carrier family 6 member 4)
- ABCB1 (ATP binding cassette subfamily B member 1)
- MAOA (monoamine oxidase A)
- COMT (catechol-O-methyltransferase)
- MAOB (monoamine oxidase B)
- CYP3A4 (cytochrome P450 family 3 subfamily A member 4)

Gene set: paroxetine
A benzodioxole that consists of piperidine bearing 1,3-benzodioxol-5-yloxy)methyl and 4-fluorophenyl substituents at positions 3 and 4 respectively; the (3S,4R)-diastereomer. Highly potent and selective 5-HT uptake inhibitor that binds with high affinity to the serotonin transporter (Ki = 0.05 nM). Ki values are 1.1, 350 and 1100 nM for inhibition of [3H]-5-HT, [3H]-l-NA and [3H]-DA uptake respectively. Displays minimal affinity for alpha1-, alpha2- or beta-adrenoceptors, 5-HT2A, 5-HT1A, D2 or H1 receptors at concentrations below 1000 nM, however displays weak affinity for muscarinic ACh receptors (Ki = 42 nM). Antidepressant and anxiolytic in vivo. (Chemical Entities of Biological Interest Ontology, CHEBI_7936)
